Organism: Homo sapiens
Source: ChEA3 tissue library, brain
Content: genes co-expressed with the factor in samples of this tissue

Co-expressed genes (300):
HDAC1P1, CTD-2126E3.5, OR52B5P, SNRPCP5, SLC2A3P2, RP5-878I13.2, RP11-313J2.1, OR11H7, MDM4, POLD3, PLAG1, CTB-47B8.4, RP11-1315F8.2, CTD-2144E22.11, AC093787.1, ACOT12, CHST5, BROX, HSPBAP1, KIR3DX1, CDY4P, FANCB, MAP3K1, BEST3, MTHFD2P6,
MS4A2, KCNMB1, NRBF2P5, SCAF11, ZNF726, OR3B1P, RP11-12A20.8, RO60, RP3-377O6.2, KRT8P28, CCR2, LHFPL6, IGHV3-64, PPP1R10P1, CTD-2651B20.4, MCM2, CASP2, LECT2, XRCC2, RP11-802O23.4, SLC10A2, NLRP4, REXO1L1P, ZNF557, MTX3,
RP11-358N4.3, RP11-407N8.4, GLDC, HTN1, RP11-344N17.12, KYNUP2, MSH4, ARID2, DCX, AC002429.5, RP11-29H23.7, LINC02898, POLHP1, KCNS3, RP11-307A17.2, FYB2, RP11-153M7.3, MPHOSPH8, CTC-281F24.3, PRH1, SYNE2, MTHFD2P1, SULT1C4, PHB1P4, CREB1,
CTCFL, NHSL1, PAQR5, DAW1, PARP15, AL023806.1, RP1-76C18.1, HNF4GP1, ADNP, EYS, TM9SF2, MTND6P12, GCSAML, ZNF286B, ZNF292, SLFN12L, SLC5A1, CSNK1A1, GH1, CREB5, SRSF3, PRH2, FCRL1, RPS2P45, MCOLN3,
RPL21P28, BTN3A2, WFDC11, LDHAL6CP, CTD-2089O24.2, PDS5B, PTGIR, MRPL42, KLLN, CNOT6, SPATA6L, ERCC8, RP11-124G5.2, TMEM236, UTP6, PDE6A, OLA1P3, TCAF2, RP11-112J1.3, HNRNPLL, MAPK1IP1L, FBXL5, SPIB, NEK5, SNRPGP10,
RP11-586K12.13, TCTN1, RP11-1198D22.1, CTD-2062F14.2, RDH16, ABC7-42404400C24.1, RAD52, GPLD1, TECRL, C6orf62, EMX2, PTBP2, OTUD6A, TAAR5, CYSLTR1, ZNF286A, PLEKHH2, ALPK1, ARHGAP15, TCF4, FFAR2, CECR7, HTRA4, RPSAP37, TPH2,
DELEC1, ZNF829, NUCLEOLINP1, DCLRE1C, TRIM75, RP11-767L7.2, CLDN20, FBXO48, ADRB3, RFTN2, CFAP69, ANGPTL1, GUSBP3, TRIM72, HMGN2P28, KCNA7, EFCAB3, ZNF333, POTEC, IFT81, LIN9, GADL1, MCTP2, UTY, ADH4,
MARCKSL1P2, PRDM14, GAPDHP67, PCDHA4, EFCAB5, ITGAX, SRGAP2B, SCART1, RP11-569A2.2, ZC3H11D, SOX4, STK31, PDK1, TCF23, SMARCE1P5, FAM110B, NDUFAF7, EPPIN, ANKRD10, RP11-526A4.1, NIBAN3, RP4-635E18.9, DGCR5, IL2RA, ZNF124,
THRAP3, GUSBP2, OR7E59P, AC074141.3, OR4A14P, MARCHF7, ZNF969P, SOX6, KLRD1, CLCN3P1, TEX35, GALR1, DMAC2L, RP11-203I2.2, INSL6, ARHGAP11B, CASP14, TIA1, BCDIN3D, MPPED2, HAUS6, PPIAP3, TRIM13, MTND4P21, NXNL2,
POC1B, AC008072.1, DNMT3A, CNOT2, CATIP, SREK1, TUBBP9, DENND2C, ZNF417, FGD2, WASF2, RP11-484L7.2, HERC2P5, RP11-169L17.3, HERC2P8, FAM231D, NOSTRIN, SHPRH, ZNF773, BCL11B, AMD1P4, RP11-453N18.1, BSND, RP11-749H20.3, OPHN1,
PKD1L2, TOGARAM2, IYD, COL19A1, PGBD4, REL, C4BPB, ASB4, ZNF665, CIART, C3orf70, PPM1N, RMI1, NPC1L1, TIGD1, WTAP, COPS7B, HSD17B2, SRSF6, BUB1B-PAK6, CRLF3, SLAMF8, DEUP1, UGT2A1, HELB,
AKR1B15, ZNF518B, SMG1P4, SLC25A45, NPAP1, PRSS27, ZNF284, SLC22A25, CTD-2311M21.2, ZNF568, RP11-286N22.8, SCLT1, DYNAP, PLG, MZB1, NFIA, WHAMMP3, CDK6, HAVCR2, TNRC6B, NUGGC, NDC80, CRB1, ROCK1, BCL10

Transcription factor: ZNF578 (zinc finger protein 578)
